# extrinsic apoptotic signaling pathway in absence of ligand

Organism: Homo sapiens
Source: miEAA, miRPathDB GO Biological process mature

microRNAs (34):
- hsa-miR-10b-5p
- hsa-miR-128-3p
- hsa-miR-181a-5p
- hsa-miR-451a
- hsa-miR-494-3p
- hsa-miR-29a-3p
- hsa-miR-19a-3p
- hsa-miR-182-5p
- hsa-miR-181b-5p
- hsa-miR-449a
- hsa-miR-9-5p
- hsa-miR-138-5p
- hsa-miR-143-3p
- hsa-miR-133b
- hsa-miR-429
- hsa-miR-96-5p
- hsa-miR-448
- hsa-miR-221-3p
- hsa-miR-200b-3p
- hsa-miR-34a-5p
- hsa-miR-184
- hsa-miR-744-5p
- hsa-miR-153-3p
- hsa-miR-92b-3p
- hsa-miR-125a-5p
- hsa-miR-181c-5p
- hsa-miR-34c-5p
- hsa-miR-126-3p
- hsa-miR-29b-3p
- hsa-miR-206
- hsa-miR-125b-5p
- hsa-miR-21-5p
- hsa-miR-422a
- hsa-miR-200c-3p
